Organism: Mus musculus
Source: miEAA, miRWalk GO mature

microRNAs (2):
mmu-miR-136-5p, mmu-miR-7b-5p

microRNA set: GO0050863 regulation of t cell activation
